# MTERF2 (mitochondrial transcription termination factor 2)

Organism: Homo sapiens
Source: ChEA3 tissue library, innate immunity
Content: genes co-expressed with the factor in samples of this tissue

Co-expressed genes (300):
TOX, ARGLU1, HNRNPDL, PNN, TRPC1, TMEM14A, MPRIP, SMO, NFYB, ZNF711, NAP1L1, RIMKLB, DLG3, HMGN1, HCN3, KDM1A, MTURN, ABCA3, MATR3, TET1, ENOX1, SNPH, PTK2, DACT1, ERC2,
HNRNPH1, HLTF, MTCL1, SETBP1, CAMTA1, CDK5R1, GOLGA6L9, HNRNPA2B1, ARHGAP21, CACHD1, PLEKHG1, RCN2, SCRN1, UBE2H, MBOAT2, MATCAP1, RUFY3, BCL9, CADM1, CDK2AP1, LRIG1, SMC3, PAX3, OGA, CAMK2D,
IFT172, FAM171A1, GOLGA2P7, KCTD3, STK39, MAGI3, HSPA12A, MAP4K5, TMEM263, AUTS2, MTX3, ZNF334, SAFB, MDGA1, BASP1, VANGL2, TCAF1, PON2, DAAM1, PDZRN3, SNAP25, SLAIN1, MEX3B, PARD3, KIF21A,
IGDCC4, AXIN2, GNAO1, ZNF608, MYEF2, GOLGA2P10, MAGEF1, GPRASP1, ELAPOR2, SNAP91, LSM14A, POU3F3, ARHGAP39, MAP9, DZIP1, RNF144A, LHFPL6, PRTFDC1, DYNC1LI2, NEIL2, NUDT10, EPB41L5, BOC, WDR47, HABP4,
RP5-1187M17.10, ZBTB18, ARHGEF25, DTNA, SOBP, ZFTA, CASD1, AFF3, OBSL1, DTX3, LRRC7, ADGRA3, SOX4, MAGED4B, RCOR2, NUDT11, CBX5, NFATC4, GPR161, CFDP1, PTPRD, DCLK2, DLG5, CASTOR3P, SORBS1,
IRX2, SMARCA1, DPYSL4, NADK2, EN1, HSDL1, DONSON, PCBP2, RSF1, RUNX1T1, PLCH1, LAMA5, RCN1, HTATSF1, EPHA4, KAZN, RAB11FIP3, ARVCF, TCEAL7, HNRNPA0, MEX3A, ZNF532, NDRG4, MIR9-1HG, RABGAP1,
DYNLL2, MAGI1, ZIC4, SALL2, CH17-5A7.1, KIAA0408, B4GALNT4, CLIP3, SCHIP1, TMEM132C, NCKAP5, KIF5A, GRIA2, ZMYND11, SRGAP3, EN2, STMN4, SUCO, ROBO3, CASK, PAFAH1B1, GAB1, NYAP1, SV2A, RBFOX2,
ATRNL1, GPM6B, CDH2, FGF11, FAXC, GPRASP2, LRRTM2, PTK7, MAPK10, POU4F1, CADM4, MSL1, GLI3, GFOD3P, LRP4, SLC25A4, BRSK2, SLC12A2, PGAP1, PPFIA2, MAP6, JAM3, FIGN, RALGPS1, CEP250,
DENND2A, PEG3, NCAM2, KRAS, ZNF536, DMTF1, TRIB2, MAGED4, PHF21B, FRMD5, GRIK5, SEMA6A, KCNQ2, CRISPLD1, SOX9, TJP1, FAT3, DACH1, FAM171B, YWHAE, SOX11, YES1, TMEM200C, PURG, NOVA1,
ELMOD1, SULT4A1, KCNQ3, MCC, CADPS, LRCH2, AFDN, MID1, IRS1, TRIM45, KIF3A, DISP3, FNBP1L, FBXO11, PNMA1, NOL4, KLC1, ZIC1, WASF1, SHC3, MYH10, TMTC4, TOX3, ADGRB3, DAB2IP,
ARMCX4, ILDR2, PRKCI, NOS1AP, KIAA1549L, FZD3, GRIA3, OLFM2, SGCE, FEZ1, TMEM178A, NAP1L3, ASPNAT, B3GALNT1, CNN3, ZNF300, TARDBP, CHD3, MAST1, NRXN2, RGMB, DLG2, GNG2, CRMP1, PIP4K2B,
PAM, NUMA1, ZSWIM5, NLGN2, RAB6B, RP3-403A15.5, NPAS3, ID4, SLC35F1, PSD2, KCNJ4, TFAP2B, SDK1, NAPB, MCF2L, WNK2, BSN, ROBO1, ATP1A3, MAGEH1, SERTAD4, CTNND2, KLHDC8A, CSNK1E, MARK1
